Organism: Saccharomyces cerevisiae S288C
Source: Gene Ontology annotations
Aspect: molecular function
Evidence codes: IBA biological aspect of ancestor; IDA direct assay; IEA electronic annotation

Genes annotated directly (1):
- VAS1: enables, IDA PMID:782885; IEA; IBA

GO term: valine-tRNA ligase activity
Catalysis of the reaction: L-valine + ATP + tRNA(Val) = L-valyl-tRNA(Val) + AMP + diphosphate + 2 H+.
Identifier: GO:0004832
Synonyms: valyl-tRNA synthetase activity
Parent terms: is a aminoacyl-tRNA ligase activity
